decreased histone H3-K4 dimethylation at protein coding gene during vegetative growth
Schizosaccharomyces pombe, PomBase single-locus phenotype annotations

A cellular process phenotype observed in the vegetative growth phase of the life cycle in which the dimethylation of lysine at position 4 of histone H3 at protein-coding genes occurs to a lower extent than normal.

Identifier: FYPO:0004127
Synonyms: decreased histone H3 K4 dimethylation at protein coding gene during vegetative growth; decreased histone H3K4 dimethylation at protein coding gene during vegetative growth; decreased histone H3K4me2 at protein coding gene during vegetative growth; decreased histone lysine H3 K4 dimethylation at protein coding gene during vegetative growth; reduced histone H3-K4 dimethylation at protein coding gene during vegetative growth
Parent terms: is a abnormal histone H3-K4 methylation during vegetative growth; is a decreased histone H3-K4 dimethylation during vegetative growth

Genes whose perturbation gives this phenotype (1):
- ash2 (Set1C complex and Lid2 complex subunit Ash2-trithorax family): ash2delta (deletion, Chromatin immunoprecipitation experiment) PMID:25252312
